Relations of Homo sapiens SLA in curated interaction databases, through Pathway Commons

SLA interacts with ABI2 (IntAct/BioGRID) [PMID 32296183]; BLK (IntAct/BioGRID) [PMID 32296183]; CBL (BioGRID/HPRD) [PMID 10449770, 16327786, 17237826, 18193084]; CD247 (BioGRID/HPRD) [PMID 10449770]; CUL4A (IntAct/BioGRID) [PMID 21145461]; EGFR (IntAct/BioGRID) [PMID 16273093, 22973453, 24658140, 25402006, 31980649]; EPHA2 (BioGRID/HPRD) [PMID 7543898, 24457997]; ERBB2 (IntAct/BioGRID) [PMID 16273093]; ERBB3 (BioGRID) [PMID 22973453]; ERBB4 (BioGRID) [PMID 22973453]; FBXL12 (BioGRID) [PMID 26124079]; FGFR1 (BIND/BioGRID/HPRD) [PMID 15117958]; FLT3 (BioGRID) [PMID 23300935]; GAB1 (IntAct/BioGRID) [PMID 24728074]; GNB1 (IntAct) [PMID 31585087]; GSK3B (IntAct/BioGRID) [PMID 21900206]; ITGB1 (BIND) [PMID 15117958]; LAT (BioGRID/HPRD) [PMID 10449770]; LIFR (IntAct) [PMID 31585087]; MYO15B (BioGRID) [PMID 32296183]; NCOA2 (IntAct/BioGRID) [PMID 28514442, 33961781]; PAFAH1B2 (IntAct/HPRD) [PMID 16169070]; PDGFRB (IntAct/BioGRID) [PMID 9742401, 18193084]; PTK6 (IntAct/BioGRID) [PMID 32296183]; QARS1 (IntAct/BioGRID) [PMID 32296183].
SLA interacts with SYK (BioGRID/HPRD) [PMID 10449770]; TIMM50 (IntAct) [PMID 17353931]; UBE4A (BioGRID) [PMID 24457997]; VAV1 (BioGRID/HPRD) [PMID 10662792]; ZAP70 (BioGRID/HPRD) [PMID 10449770].